# MED1 (mediator complex subunit 1)

Organism: Homo sapiens
Source: ChIP-Atlas target genes
Method: ChIP-seq peaks within 1 kb of the transcription start site, averaged over public experiments; at most 1,000 genes are listed

Genes ranked by mean peak score (1000):
WDR74, POLDIP3, SIRT4, CDK12, LUC7L2, DENR, H4C3, H4C15, H4C14, PHF12, SEPTIN7, MTRNR2L8, MTRNR2L2, RPS11, SLC39A10, SPRTN, EXOC8, RPS19, CBX3, PBLD, HNRNPH3, BANP, ERCC6L2, PPP4R3B, SRSF10,
MAP2K2, H4C12, PRDX1, ADI1, HNRNPA2B1, RPL12, LRSAM1, C12orf57, LOC730183, SRCAP, SKA3, MRPL57, QRICH1, PUF60, SMG5, GBA1, SLC25A11, RNF167, CDC5L, HSPE1-MOB4, HSPE1, HSPD1, IREB2, EIF4A3, H4C8,
MARCHF7, ZBED11, RPL10A, DDX17, ZBTB2, POLR2J3, ASXL1, MAPK14, NDUFS7, ARF3, STYXL1, BTBD10, H2AC19, H2AC18, NOL11, TMEM18, NCAPG, TAS1R1, NOL9, H4C11, TMEM209, ANKFY1, RPS7, HASPIN, DNAJA3,
PPP6R1, SNX5, MGME1, RRP1, PTPN4, NOP14, GRK4, CCT8, AURKAIP1, NAA35, SPDL1, STXBP4, COX11, TUBGCP5, EIF5, UHRF2, RPS6, ACTN4, TUBD1, RPS6KB1, NME1-NME2, NME1, SMARCA4, CCNC, DAZAP1,
MRPS7, GGA3, SMARCD2, ZBTB4, PAXBP1, GRB2, LAMP1, SUPT5H, MAN1B1, FMC1-LUC7L2, FMC1, HNRNPH1, UBE3C, MED1, RPL17-C18orf32, RPL17, HEMK2, SCAND1, IFRD1, TTC23, LRRC28, KHDRBS1, TIPIN, ZNF76, SLC3A2,
EHD1, ATXN2L, NPRL3, RANBP3, H2BC21, H2AC20, NFKBIA, POLA2, SEC22C, SEC62, CCNT1, COQ9, CIAPIN1, H2BC4, ZNF414, NDUFA11, CAND1, H2AC6, PPP4R3A, H4C5, MATR3, SYNGR4, RPS28, NDUFA7, XRCC5,
CCNL1, POLR2A, H2AC21, NKTR, XPC, LSM3, RPS3A, ZZZ3, SNAP47, JMJD4, UBE2D3, CUL3, RCC1, VDAC3, DARS1, SRRT, POP7, ADNP, H4C4, H1-2, HERC1, SRSF2, MFSD11, SF1, EIF4G2,
MLST8, AKAP1, TCTA, RHOA, RAB35, ZNF576, IRGQ, NCOA4, C6orf89, TAOK1, SMG7, MAP2K7, HMGB1, TRIM37, SAFB2, SAFB, VMAC, CEP350, PPP1CB, GPR137, SNRNP70, LRRC27, STK32C, RPL26, MAD1L1,
SRSF1, PSMD5, ERGIC2, RBM17, POLR2J, JOSD2, SPHK2, ETFA, RPS15, POU2F1, SLC39A7, RXRB, ACTB, TMED4, ICMT, DNAJB4, H1-4, RAD23A, RC3H2, CYCS, DIDO1, THAP7, EIF4A2, SOD2, PARP2,
NAA38, NANP, CHAF1A, MDM2, EHMT1, H2BC18, UBE2Q1, HSPA8, ZBTB45, ASH2L, EPC2, RPS29, ATF7-NPFF, ATF7, ETF1, RBBP5, ANAPC11, ALYREF, LONP1, CATSPERD, SRRM1, STRIP1, TAX1BP3, EMC6, HSPA9,
H2BC5, RPL27A, NFYC, DNAJC27, PDRG1, HNRNPL, RPL18, LSM14A, AKAP11, SLC15A4, C5orf24, ASNSD1, ASDURF, PCIF1, TOLLIP, RPP38, BSG, H4C2, ANKRD26, MBTPS1, POLR2E, TTI2, WDR73, SUGP1, MAU2,
KIF22, RPL13A, CNP, RCOR3, SLC25A45, MED22, RPL7A, SCAMP5, ECHS1, SSBP1, OARD1, NFYA, TGOLN2, H2BC12, H2AC12, USPL1, CYB5D1, EEF1A1, UNK, MMS22L, GID8, GSN, MICOS10-NBL1, MICOS10, MRPS18C,
HELQ, DCAF6, TSSC4, WDR77, ATP5PB, EIF1, ILF3, H2BC11, H2AC11, HSPA4, STX16, SLC25A4, MPC2, TXNIP, H3C2, CSDE1, TOR1AIP1, CSNK1A1, ABI1, AHCTF1, EIF5A, TTC32, COPB2, RPS2, TSPAN10,
NPLOC4, U2AF2, BZW1, ZKSCAN2, RPL23A, NUF2, RBM15, RFC5, ANKRD13C, EIF2S2, INKA2, GPATCH3, PPP2CA, DDX20, EIF2D, KDM2A, HEXIM2, RMI1, HNRNPK, PRMT2, MRPL45, ALDH18A1, CLTC, GPBP1, SAXO1,
RRAGA, SMIM10L1, PRH1-TAS2R14, RAD21, NPM1, UBC, TMEM250, TAB3, JUND, ABCF3, CACYBP, KAZALD1, RAB18, GORASP2, H2BC8, H2AC8, TRMT2A, RANBP1, THAP1, SLC39A13, SLC33A1, CLPTM1, FAM135A, COASY, BCLAF1,
KMT2A, NFX1, NUDT3, MRPL12, S100A13, NARF, KANK1, RPL37, SCAF11, BANF1, DDIT4, PREB, RPS12, GGA1, SBNO1, SUGP2, ARMC6, RPL27, GDF5, SH2B1, CBX5, ANKRD40, NKIRAS1, MICU2, MEPCE,
CEP250, MTF2, SDHA, CCDC127, KLF7, ZMPSTE24, NSUN3, DHFR2, DCTN2, ZNF286A, MYPOP, KDM8, HNRNPA1, CCDC77, ATAD3A, EIF1AD, APBA3, CDK11A, WDR43, NBN, ZNF850, SEC14L1, FBRS, PCNX3, SF3A2,
PTMA, PLEKHJ1, INTS5, PTGES3, ACAD9, ATF2, CAPZA2, CHTOP, NPTN, HSP90AA1, RPL36, TRIB1, MAK16, ALKBH5, MKNK2, MAZ, MCL1, ESRRA, SSBP2, NOB1, NOP16, HIGD2A, TDP2, ACOT13, C10orf88,
SRSF7, H3C13, WDR4, MRPS18B, MRPL54, GET4, PA2G4, IKZF5, ACADSB, ZNF346, KIAA1191, FBXW5, TRIM28, TRNAU1AP, PSMD3, DNAJB12, ZNF3, ZNF335, SRSF6, TARDBP, RAPGEF6, C8G, KEAP1, LRP6, TSACC,
CCT3, TCF3, MSL2, AMZ2, SLX4, DHX8, YTHDF2, GDI2, HILPDA, GATD3B, GATD3, PPM1G, RAD23B, REXO1, SPEN, USP36, INTS13, FGFR1OP2, NFE2L2, SHBG, HNRNPU, GMPPA, TFRC, IMP3, DCP1A,
HEXIM1, TRAPPC2, OFD1, IBA57, FBXO31, WDR27, RPL24, C6orf120, RAB14, RSRP1, MYL5, ATP5ME, SIPA1L1, ATF4, ZNF217, SHPRH, YIPF3, POLR1C, SNX12, KBTBD6, LOC100287896, LIPT2, TOB1, PDAP1, BUD31,
RAB8A, FAM220A, KAT6A, DBR1, TIA1, PABPC1, ZFP91, PTBP1, H3C14, EIF2B4, MAP3K11, PTPN2, H3C15, ZC3H6, DDX42, CCDC47, SLC35A4, APBB3, H3-3B, PXMP2, POLE, THAP12, GVQW3, HMGN2, MAPKAPK5,
NXF1, PCBP2, SNRPB, NAMPT, PSMF1, SMC4, KMT5B, TRIP4, TUT1, SAMD8, RBM26, SSR4, IDH3G, CDC20, LDHA, PHB2, XPO5, POLH, DDX39B, IFT80, CITED2, SMARCC1, NSFL1C, EFTUD2, DNAAF19,
PPME1, C2CD3, IL4I1, IFNAR1, FXR2, CENPBD1P, CHD1, GARIN5A, EMC10, RGPD1, XRCC2, PURA, SNX17, ATF5, HDLBP, PSMD2, FASTKD2, WDR6, PURB, PAGR1, ELP5, CTDNEP1, MRPL38, TOMM20, PCBP1,
MED26, CPSF1, USP54, RGPD2, RPL5, KPNA2, MRPL34, CCNT2, CCNI, RPL3, ARHGAP35, MRPL17, PPP1R11, KMT2E, MRPL24, PABIR1, RPS15A, PAK1IP1, C6orf52, MAP1LC3B, DAGLB, NUP62, YIPF2, TIMM29, RAB10,
ZNF384, TPT1, UBA52, THOC3, USP3, OGA, RNF139, ZNF764, AP3S2, SRP19, VPS28, ARF4, SREBF1, TPR, ODR4, RICTOR, ZFC3H1, THAP2, TUFM, SAR1B, USP32, CDC73, RAB33B, PHF23, TMEM183A,
FAM222B, COMMD1, IPO4, CFAP70, TSLIG3A, MBD1, SMG6, ZWILCH, STAT3, RPL4, ADAT2, TMEM245, RMND1, DCPH1, UBB, PPP2R3B, ARHGDIA, CALM1, GTF2IRD2B, ZNF317, RABIF, KIN, ATP5F1C, GGNBP2, TMCO1,
GRWD1, HNRNPM, PEX3, NOXA1, PMF1-BGLAP, PMF1, FUS, LRRC37A3, TIMM13, RBPJ, PUM2, NAIF1, C1orf74, CTCF, DRC4, LOC100289561, MAP3K7, SDE2, ANP32E, FAM227B, DTWD1, CCDC59, SF3A3, CDC25B, RPL23,
UBAP2L, LTAP1, H2AC15, PGAM1, LPXN, NUCLEOLIN, TBL3, FASN, DDHD2, SLC25A25, TATDN3, NSL1, CDK11B, AGA, GTF2I, CCT4, TRMT61B, P4HA1, POLR3B, CDT1, NELFB, LIAT1, FAM228B, CXorf38, ZCWPW1,
FZR1, NUP107, EIF3D, C6orf136, CHMP7, SLTM, KIFC1, RNPC3, ETFDH, C4orf46, BAG6, MOB4, GOLGA5, LSM8, DNTTIP2, H2BC13, H2AC13, ABCA3, TMEM259, ATP5MC2, TMEM242, ZNF143, SCO2, POLR3H, DRG1,
YARS1, ACTR3, ZNF341, NR1H3, EIF4A1, RPS8, ZFAND5, RNF19A, UBE2D2, MRPS14, ZNF219, PIGW, MYO19, TMEM141, SREBF2, KDM3A, RPS16, AMD1, ALDOA, SMDT1, ZNG1E, WDR45B, MCRS1, S100PBP, MRPL40,
HIRA, MBD3, BAD, DDIT3, TOB2, VARS1, UPF3A, H2BC15, ELP6, GTF2A1, C11orf68, MITD1, CREBZF, CD2AP, TTLL12, NAGK, HNRNPD, CKS2, COPS4, OSCAR, NDUFA3, FAM76A, UCHL5, RO60, FRA10AC1,
INTS7, DTL, CCT5, ATPSCKMT, MTCH2, TADA3, ARPC4-TTLL3, ARPC4, GABARAP, FUBP1, SF3B6, SRSF4, HBS1L, PSMG2, TANK, UPF2, HSBP1, CALM3, CHD1L, SEPTIN2, PPP5D1P, DRAP1, CASP2, DOT1L, METTL16,
CC2D1B, SELENOH, H2AX, SH3GL1, AGBL3, MED23, HNRNPUL1, HSP90AB1, NACA, EIF4G1, SCAF1, VDAC2, UTP3, MAN2C1, FAM174C, ZBTB25, VPS52, RPS18, MRPL44, SCNM1, LYSMD1, ZBTB1, DDX5, CLUH, WTAP,
RCBTB2, SPPL2B, LSM7, LMNA, NRBF2, SP3, ATAD2, KCTD5, DSTYK, MINK1, ZNG1C, PARK7, CRB1, ANKRD17, MRPL48, SMNDC1, MAT2A, STAG1, BHLHE40, DPY19L4, ASXL2, TAOK2, CHURC1-FNTB, CHURC1, NUCKS1,
MIS18A, ZBTB17, NDEL1, NOLC1, DAD1, ERLIN2, BRD2, SEC16A, SMG9, LIN7C, MED18, LPCAT3, LTV1, CYC1, VMP1, PTRH2, ZER1, FSIP1, STT3B, SIRT5, ASCC1, ANAPC16, TIGD1, EIF4E2, RAB1B,
METTL9, MRPS23, WRNIP1, SNRPC, SLX9, DRG2, SCRIB, NOTCH2NLA, DZIP3, CIP2A, NOTCH2NLC, TXNL1, SRR, HERPUD1, PFKFB4, ING5, PTPN23, YBEY, ZNF652, ZNF790, WDTC1, NIF3L1, CENPB, ZCCHC3, SERP1,
EIF2A, CCDC12, SRSF11, SPOP, CHUK, EIF4B, PITPNB, ARF1, XPOT, INTS12, GSTCD, ZDHHC12, YOD1, ZC3H18, TRMO, ZNF408, ARHGAP1, DHX9, TMEM65, SSNA1, ANAPC2, DHRS13, BLOC1S4, TXLNA, ZBED4,
BPHL, ZNF582, ZNFX1, CEP76, RGL1, UBE2N, PPIP5K2, GIN1, CREM, DSN1, TVP23B, SLC12A2, TUBG1, RETREG3, CIPC, MCM3AP, EFHC1, ESCO1, DRC8, P4HB, RELCH, PIGN, APOLD1, XPNPEP3, ST13,
KNTC1, DNAJB1, ATXN7L2, TMEM222, ADSS2, MFSD8, ABHD18, BRWD1, RPL21, SSU72, POLR2J2, C19orf48P, HINFP, PPIL3, GNA13, MRPL1, GMCL1, CYREN, INO80, H1-3, TRA2B, PAK2, SELENOI, ADGRF3, ZNF12
